Organism: Homo sapiens
Source: Harmonizome dataset TISSUES Curated Tissue Protein Expression Evidence Scores
Set type: tissue
Association: protein-tissue associations by integrating evidence from manual literature curation
Measurement: association by literature curation

Genes (18):
AJAP1, ARHGAP1, CDC123, FSD1, GDF15, GPR162, HESX1, HSPG2, LAMC2, MMP9, NEDD8, NRAS, PSMD2, SSX1, SSX3, STC1, UCK2, VEGFB

Gene list: fibroblastoma cell
A cell of a tumor arising from fibroblasts, divided into fibromas and fibrosarcomas. (BRENDA Tissue and Enzyme Source Ontology, BTO_0001622)
